microRNA set: SNAP29
Species: Homo sapiens
Database: miEAA, miRTarBase mature

microRNAs (50):
- hsa-miR-1200
- hsa-miR-122-3p
- hsa-miR-1257
- hsa-miR-1267
- hsa-miR-1272
- hsa-miR-129-5p
- hsa-miR-1304-3p
- hsa-miR-155-5p
- hsa-miR-24-3p
- hsa-miR-3156-5p
- hsa-miR-3194-3p
- hsa-miR-335-3p
- hsa-miR-3613-3p
- hsa-miR-3663-3p
- hsa-miR-3667-3p
- hsa-miR-367-5p
- hsa-miR-3671
- hsa-miR-3672
- hsa-miR-4279
- hsa-miR-4284
- hsa-miR-4294
- hsa-miR-431-5p
- hsa-miR-4324
- hsa-miR-4423-5p
- hsa-miR-4682
- hsa-miR-4740-3p
- hsa-miR-4762-5p
- hsa-miR-505-3p
- hsa-miR-544b
- hsa-miR-5691
- hsa-miR-574-5p
- hsa-miR-607
- hsa-miR-627-3p
- hsa-miR-6501-5p
- hsa-miR-660-3p
- hsa-miR-670-3p
- hsa-miR-6734-3p
- hsa-miR-6778-3p
- hsa-miR-6791-3p
- hsa-miR-6805-3p
- hsa-miR-6818-5p
- hsa-miR-6829-3p
- hsa-miR-6864-3p
- hsa-miR-6867-5p
- hsa-miR-7-5p
- hsa-miR-7161-3p
- hsa-miR-744-3p
- hsa-miR-8055
- hsa-miR-8057
- hsa-miR-924
